peroxisomal disease
Xenopus tropicalis, Alliance of Genome Resources disease annotations

An inherited metabolic disorder that involves peroxisome malfunction.

Identifier: DOID:906
Synonyms: General Peroxisomal Dysfunction; general peroxisomal dysfunctions; Multiple Peroxisomal Dysfunction; Multiple Peroxisomal Dysfunctions; Peroxisomal Disorder; Peroxisomal Disorders
Parent terms: is a inherited metabolic disorder
Child terms with annotated genes: mevalonic aciduria (5); peroxisomal acyl-CoA oxidase deficiency (1); alpha-methylacyl-CoA racemase deficiency (1); Mitchell syndrome (2); peroxisomal biogenesis disorder (20); retinal dystrophy with leukodystrophy (1); D-bifunctional protein deficiency (1); congenital bile acid synthesis defect 4 (1); glutaric acidemia type 3 (1); Refsum disease (2); adrenoleukodystrophy (13); rhizomelic chondrodysplasia punctata (5); acatalasia (3)
Evidence codes: IEA electronic annotation

Associated genes (5):
- phyh (phytanoyl-CoA 2-hydroxylase): implicated via orthology, IEA based on PHYH (Hsa)
- pex6 (peroxisomal biogenesis factor 6): implicated via orthology, IEA based on Pex6 (Rno)
- pex13 (peroxisomal biogenesis factor 13): implicated via orthology, IEA based on PEX13 (Sce), Pex13 (Dme)
- pex10 (peroxisomal biogenesis factor 10): implicated via orthology, IEA based on Pex10 (Dme)
- pex2 (peroxisomal biogenesis factor 2): implicated via orthology, IEA based on Pex2 (Dme)

Further genes annotated to more specific terms (44):
pex26, sugct, elovl7, scp2, crp.1, rhob, nr5a1, gnpat, acsbg2, acbd5, LOC100494829, pex12, acox1, cat.3, LOC100491214, abcd3, hsd17b4, acox2, acsbg1, ndrg1, mmp2, agps, mmp9.2, pex3, pex19,
cat.2, rhoa.2, timp1, pex16, crp.2, amacr, pex1, tnf, apcs.3, abcd2, elovl1, far1, rhoc, pex5, cat, abcd1, pex5l, pex11b, apcs.2
